# mitochondrial [2Fe-2S] assembly complex

Organism: Sus scrofa
Source: Gene Ontology annotations
Aspect: cellular component
Evidence codes: IEA electronic annotation

A protein complex capable of forming 2Fe-2S clusters in mitochondria. In humans it consists of ISCU, NFS1, LYRM4, NDUFAB1 and FXN.

Genes annotated directly: part of, IEA (5):
FXN, ISCU, LYRM4, NDUFAB1, NFS1

Identifier: GO:0099128
Synonyms: mitochondrial ISCU complex
Parent terms: is a mitochondrial protein-containing complex; is a L-cysteine desulfurase complex; is a iron-sulfur cluster assembly complex
